# Fetal Development-L2-Liver-Mesothelial Cells

Organism: Homo sapiens
Source: Enrichr library Azimuth 2023
Set type: marker genes of a cell type
Resource: https://azimuth.hubmapconsortium.org/

Genes (9):
- ALB (albumin)
- HBG2 (hemoglobin subunit gamma 2)
- HBA2 (hemoglobin subunit alpha 2)
- RP11-275N1.1
- BNC1 (basonuclin zinc finger protein 1)
- HBG1 (hemoglobin subunit gamma 1)
- HHIP (hedgehog interacting protein)
- PKHD1L1 (PKHD1 like 1)
- HBA1 (hemoglobin subunit alpha 1)
